# acetylcholine receptor binding

Organism: Xenopus tropicalis
Source: Gene Ontology annotations
Aspect: molecular function
Evidence codes: IBA biological aspect of ancestor; IEA electronic annotation

Binding to an acetylcholine receptor.

Genes annotated directly (1):
- rapsn (receptor associated protein of the synapse): enables, IEA; IBA

Identifier: GO:0033130
Parent terms: is a signaling receptor binding
